Organism: Mus musculus
Source: MSigDB 2026.2.Mm, Mammalian Phenotype Ontology

Members (18):
Arfip2, Cd151, Col4a1, Ddr1, Fat1, Foxc2, Gne, Gt(ROSA)26Sor, Hprt1, Kirrel1, Lmx1b, Magi2, Myo9a, Nphs1, Nphs2, Podxl, Rhpn1, Sgpl1

Set: MP_ABNORMAL_PODOCYTE_SLIT_JUNCTION_MORPHOLOGY
any structural anomaly of the gaps between the interdigitated foot processes of the podocyte
Exact source: MP:0008062
